Organism: Homo sapiens
Source: Harmonizome dataset DISEASES Text-mining Gene-Disease Association Evidence Scores
Set type: disease
Association: gene-disease associations from automated text-mining of biomedical literature
Measurement: association by text-mining

Genes (39):
CACNA1S, SCN4A, KCNJ2, KCNE3, CLCN1, KCNJ12, KCNN2, KCNN1, KCNE4, SCN8A, KCNE5, INS, RYR1, QDPR, KCNQ5, DNAH8, CST7, SCN3A, TRDN, LRP4, KCNQ3, KCNN3, KCNE2, KCNJ8, BTNL2,
TBK1, KCNN4, CSN3, KCNJ11, CASQ2, CASQ1, KCNJ1, KCNMA1, KCNE1, MN1, THRB, SLC12A3, GJB1, PIK3C2A

Gene list: hypokalemic periodic paralysis
OMIM mapping confirmed by DO. [SN]. (Human Disease Ontology, DOID_14452)
